Organism: Saccharomyces cerevisiae S288C
Source: Saccharomyces Genome Database phenotype annotations

Genes whose perturbation gives this phenotype (2):
- TOK1 (Tok1p): null, classical genetics, SDAP medium plus 100 mM KCl, at low pH (pH 3.1) PMID:12535075
- TRK2 (Trk2p): null, classical genetics, SDAP medium plus 100 mM KCl, at low pH (pH 3.1) PMID:12535075

Phenotype: acid pH resistance: normal (phosphoric acid)
Parent terms: is a acid pH resistance: normal
